PPARG (peroxisome proliferator activated receptor gamma)
Homo sapiens, ChIP-Atlas target genes

Method: ChIP-seq peaks within 1 kb of the transcription start site, averaged over public experiments; at most 1,000 genes are listed

Genes ranked by mean peak score (1000):
MTRNR2L2, MTRNR2L8, GMPPA, ECH1, TNPO3, ETFA, ACACB, CDK11A, CAT, ROCK2, PEX19, ACADVL, PPP1R12B, SDCBP2, OXSR1, FAM227B, DTWD1, SLC25A20, ZNF436, SLC39A7, RXRB, ETFB, UROS, BCCIP, SIAH1,
FRMPD1, GPR137, SCAF1, RDH5, UBXN1, RDH8, AQP7, C16orf95, AKR1C2, RRN3, ACSL1, TMED5, CCDC18, TMEM140, PLIN4, TMEM53, ARMH1, BRCA1, ACSL3, MRPL34, PPP1R15B, SLC19A1, NR1H3, RGPD2, RGPD1,
TMCO6, RPS19, PLIN1, LPCAT3, RNFT1, COTL1, CIDEC, ACAA2, COQ5, FGR, SH2D4A, TBP, PSMB1, SCD, PTPN4, PLEKHG6, ACOT2, LUZP1, USP49, LRRC31, TPX2, KRT8, ELOVL6, STK10, WDFY2,
CDK12, SLC45A4, TMEM230, SNX27, ETFDH, C4orf46, DHRS7B, WBP1, GTPBP2, SPEF2, TJP2, SGK2, TOM1L2, DRC3, AHCYL1, XYLT1, CCDC186, LIMS1, EEF1A1, HSDL2, SH3BGRL2, UQCRQ, GDF9, STT3B, AP3S2,
SPATA22, ESRRA, PKIB, SCAP, ARL6IP1, HINT2, PNPLA2, RIPK1, MTRNR2L9, MAN2C1, ASPA, AP2A1, ADIPOQ, CD36, HSD17B4, USPL1, HMGB1, SLC27A3, DAPP1, ZNF814, ANKRD53, CLUH, TNFAIP8, NR2F2, STAT5A,
GCN1, SORT1, IFRD1, DENND1B, LUC7L2, RNF168, PARP4, TANK, ALKBH3, PIEZO1, TMEM139, ISCA1, TINAGL1, FBXO11, PCED1B, AMIGO2, KANK1, PSAP, SIRT5, APOL6, TCFL5, DBI, C2orf76, PRELID3B, CUL1,
GSDMD, HCAR1, FITM2, AKR1B1, NIBAN1, CALCOCO1, PCK1, LGALS1, MLYCD, SELENOI, ADGRF3, ENGASE, TRIB1, GPBAR1, MTRNR2L10, TRIM31, UPF2, ST3GAL1, AGPAT2, ZNF781, SLC27A1, OARD1, NFYA, RBM47, PABPN1,
RBMS1, SPAAR, BCAR3, TMEM184A, ZNF740, CSAD, HERC1, CERT1, KIRREL1, OASL, S100P, RPL27, POLD3, UNC45A, WDR74, ATXN2, FAM13A, RXRA, NR1D1, FHL1, TP53I13, ABHD15, CPED1, MMD, RAB30,
SIK3, SUPT5H, NNMT, ADAP1, PPP1R1A, SCAF11, POLK, ARHGAP27, SLC38A4, CARD17P, MICALL1, DDIT4, LAMA3, ARAP1, RNF125, CRCP, PUS10, PEX13, TMEM91, PGM1, RAET1E, ING1, NADK, PRDM1, LGALS12,
SLC25A34, BAZ1B, TMPRSS5, MGST2, RPL12, LRSAM1, PC, GBE1, SLC61A1, INF2, RETSAT, MRO, SLC25A18, MAP2K3, AGMO, TAF9, RAD17, AK6, TECR, DNAJB1, TOMM70, LNP1, ACSM3, PCCA, TSLIG3B,
TMEM182, COL6A3, OCRL, VGLL4, STPG1, NIPAL3, TIGD2, SLC9A8, INPP5B, NQO2, EXD1, CHP1, RNF223, TMCC1, C11orf86, SLC52A3, ACY1, MS4A14, SLC50A1, SACM1L, TM4SF4, IBTK, UTRN, CCDC146, RILP,
H1-2, BZW1, ZBTB37, NCOA7, NUBPL, ANXA10, SOWAHB, SLC25A45, COMT, RNF128, PPCDC, QRICH1, HAVCR1, CCNL1, AADAC, RASSF6, CNTFR, TAF6L, ZBTB40, EIF4EBP2, RPS3A, MAPK14, POLR3E, CAMK1, RRP9,
PARP3, CDC14B, AP1M1, TNS2, RBP4, SRI, HDAC9, IFNGR1, SLC19A2, C5AR1, CYP3A5, HADH, EIF4E, PDP2, MCUB, ABLIM1, FBXO27, MSL2, NDUFS7, POLG, SEMA3E, LDHA, NAALADL2, NAA50, SLC22A3,
FCGR3A, ROPN1B, HERC5, MBNL2, DDC, PPP1CC, SMURF1, ABHD6, PAXBP1, ZNF44, CDK11B, POLDIP3, H4C8, TOB1, PFDN2, NIT1, PNPLA7, CREBL2, TBL1X, HRCT1, CFLAR, ATP5MC3, SLC25A11, RNF167, SERPINF1,
KNL1, VOPP1, HNMT, LONRF3, CACNG2, ILF2, ROPN1, ST3GAL4, MDFIC, USP3, STAT6, DCAF6, SRCAP, LOC730183, AP2S1, CDV3, PAQR5, SYT12, ACTR3, POLD4, PRMT5, SP1, PPARG, EHMT1, ERCC6L2,
RNF220, S100A2, LBR, APOLD1, JMY, DPP9, FAM228A, ATP5MC2, SHH, MAP1LC3C, DERL1, NELFB, VPS26B, UBE2R2, NCAPD3, CD300LD, CYREN, ZBTB20, SEC24C, OAS1, GRPEL1, ADAMTS12, CASP7, TGFBR2, LOC100509620,
DISP1, LGALS4, ADCK2, NDP, PRDX1, GFOD1, P2RY12, MRAP, GTF3C5, VAMP5, IST1, WFS1, TMEM120A, ZBTB42, SYNPO, RAC3, APBB1IP, GGCX, TPGS1, PISD, PPP6R3, SPRED2, EIF2AK2, SLC67A2, SLC25A1,
FCRLA, FAM107B, FUT1, FGF21, CFD, ADRM1, BET1, GLDN, TLR4, MAL2, NGRN, MICOS10-NBL1, MICOS10, UBR5, NME1-NME2, NME1, ARHGDIB, RFFL, PIM1, PXT1, KCTD20, FABP4, MCCC1, NCAPG, H2BC10,
ALDH1L1, ASPH, CCRL2, SPARC, KLF7, TRUB1, SIRT4, SDHAF4, PNPLA8, SSBP1, DHRS9, PDE1B, SAC3D1, C19orf33, EPB41L3, KCNAB1, HSD17B14, MVB12A, DDO, ZNG1E, CDK15, TMEM209, SESTD1, ESRP1, INTS4,
ZNG1C, PRG4, C1RL, HACL2, ITGA7, FMC1-LUC7L2, FMC1, LRRC66, CRPPA, NR2F1, SOD3, KLF11, GABPA, ATP5PF, YAE1, AMBRA1, THRSP, MRPS15, RBM15, ACSF2, HILPDA, VWA7, OBI1, FOXJ3, ANXA6,
CD68, SUN2, CKMT1B, KLK6, SSBP2, CKMT1A, RARS2, ORC3, BLTP3A, ARMC8, GGCT, FLVCR2, COASY, CAPN8, IHO1, CLCN3, LTA4H, MTMR2, SHMT1, NUF2, CADM2, PRRC2B, SYBU, KRTAP25-1, GJC1,
SAMM50, STK11, MEF2C, PELI3, MVP, SULT1A4, SULT1A3, MYG1, TMEM126A, RCAN1, CHCHD10, AKAP19, SASH1, PARL, EPHB6, PPP6R1, ZNG1F, SLC34A2, TRAPPC3, STRIP1, ANG, DCT, UMODL1, STAT3, TMPRSS4,
NDRG2, MT1E, ARHGEF40, GRK2, LONP2, ABCC11, SCARB1, CD55, RMND5A, CEP126, IPO4, ATG10, IL1R1, ACADS, IQCF1, CDHR5, H4C3, TAF1A, CDC5L, FUT5, KRTAP23-1, BIN1, PLS1, CCDC198, ADD3,
FNDC4, FAM47E, ADPGK, PTPRH, CCDC80, SETD9, RTN3, MRPS11, MRPL46, CDC34, ZNF22, SCEL, ANO3, RNASE4, MKNK2, SHF, RXRG, GPR34, COL16A1, ANK3, PPP4C, CLIP2, TTI2, TRIB3, SBK3,
MDM2, FAM222B, LMNA, HAS2, XPC, LSM3, S100A5, ENO3, RPS11, PCTP, ZNF587B, ZNF189, ME3, CCDC33, NOTCH1, NCOA4, CCDC107, STK40, CDS1, CLRN3, PLA2G12A, SYT8, RARA, DTNB, PI3,
CAND1, MATCAP1, LAIR1, MAFG, METTL26, NRCAM, SF3A3, MIA3, ANGPTL5, HP, PAK2, ACYP1, TAF2, YAP1, AMMECR1L, UTP18, MBTD1, CLCF1, UPRT, IL40, CLEC6A, C6orf89, RPS6, GPT, ARL14,
GPAT3, TMEM18, EIF5, IQSEC2, DICER1, SUGT1, SSR3, PAFAH2, TET3, GTPBP10, SOX2, SAMD12, LRRC8B, KATNBL1, PHYH, MTRNR2L6, IL13, PHF12, ATXN7L1, HHAT, ARHGAP23, H4C15, H4C14, TATDN3, NSL1,
COPS7B, AP3B2, ANGPTL2, C12orf57, CPT1B, MAPK10, PDK4, CRYAB, HELZ, TXNIP, RAPGEF2, C3, TEN1, ACOX1, BPNT2, NFE2L2, HSD17B2, RRAS, TAF1D, SOCS5, BKGD, POGLUT3, SYTL5, MANBAL, GBA1,
ABCB7, MYO1C, CCDC91, TIA1, ID1, GLOD5, TXNDC12, BTF3L4, RPS3, BORCS7, DIO2, PELATON, GPBP1, C1S, SF3B1, RHOH, IKZF5, ACADSB, OSMR, CWC25, FAM47E-STBD1, UBA6, ECI1, STON1-GTF2A1L, ZNF846,
DHX8, BLVRB, RMND1, NPAS4, CASC3, DCPH1, SH2D3C, CDC27, GOLT1A, FDXACB1, CFAP68, UBE2K, MYZAP, GCOM1, NFKBIL1, CACNB1, ATP6V1G2, LCN2, C17orf58, PRR5L, BCKDHB, UHRF2, DDIT4L, CCNC, HMGCS2,
CIPC, SP2, DMTN, PIK3C2B, RBBP8NL, ATF3, NEXN, KLHDC7A, LEKR1, DYNLT4, ZNF674, STK17B, CXCL2, TRMT5, SLC38A6, MAPRE1, SLC12A7, DENND3, TMEM9, RPL17-C18orf32, RPL17, SAXO4, MLLT10, LDLRAD3, SCAMP3,
MITF, ISG20, NOL11, IMMT, MRPS23, TIMMDC1, NOSTRIN, HAL, SBF2, SHC1, GSN, DHRS3, ABCG1, RDH13, SCYL3, PKN2, CFAP418, MRPL3, CSF1R, DAGLB, LBP, SLC35G2, EFR3A, PLAAT3, RPL10A,
NAA35, ERLIN2, ECE1, TRMT1L, SWT1, CXCL9, MAP4K5, KCNMA1, FRA10AC1, ATL1, WDR7, PARP2, EIF2AK1, GLCE, B4GAT1, SERPINB6, PHB1, MAB21L4, ESR1, SLC25A24, LCE3A, RBM28, GTF2H2C, AGT, FYB1,
UBA5, ZNF384, TCP1, SPRY4, MRPL18, TRPC4AP, SLC31A1, FKBP15, ASNSD1, ASDURF, SMAD3, SMARCD2, ARHGAP24, SMG5, NBR1, HMGN4, SLC19A3, RPS7, CLIC1, TBL1XR1, VTA1, NMBR, MED23, H2AJ, FZD5,
RBBP5, ALOXE3, SEC11A, ATMIN, CPB1, VIM, PARVA, MTHFD2L, ATP8B1, UGT2B7, MED16, GPATCH3, F2, CHD8, SCAMP1, RBM18, MRRF, DUSP3, NKAP, FPGS, GSG1, MT1B, MTF2, GTF2H2, TNNC2,
FAAH, SLC14A2, PLEKHM3, TRIP4, NUDT8, SSC5D, FAM219B, ARHGEF6, ZNF385A, TAOK3, SEC23A, LRATD2, MINDY1, ARHGAP32, TBC1D9, KIAA1217, RNF2, PLA2G2A, SSNA1, ANAPC2, MRPL45, ZBED3, BTBD19, NAPA, KLF15,
ZNF423, RUFY3, C1GALT1C1L, RPL34, HBP1, GTF2E2, POLR2J3, GALK2, COPS2, TMEM243, SH2D5, TMPRSS9, KPNA7, BCL2L2-PABPN1, BCL2L2, CASP8, ALG10B, UNC13D, SEPTIN9, IGSF9, SET, RAB11A, SKIC2, PRDX2, NELFE,
GTF2H2C_2, ARPIN-AP3S2, ARPIN, MILR1, GSDMB, CNTRL, ARID1A, RP1, INTS12, GSTCD, MBNL1, C1orf226, ZNF703, CRLS1, BOD1L1, MRPS31, LYRM1, DCUN1D3, HMGA1, POLR2M, BEST1, AKR1C4, SMIM31, ADGRF4, ZBED11,
EVPLL, HSPA5, CKMT2, SAXO2, EFL1, WNT2B, SIK2, ZNF106, FURIN, HNRNPD, HIP1R, GALNT8, FAM89A, TAL1, E2F5, RBM8A, NMNAT2, C3orf62, EIF3F, PICALM, EPS8, RALBP1, NOL7, PRSS3, RBM34,
TMEM101, ARSF, HEXIM1, SNTB1, FCN1, DECR1, DUSP28, ANKMY1, NAPRT, MUCL3, ARL14EPL, FASLG, ANXA3, EMP1, TACC1, GSTA4, DCDC2B, PSMD5, PRKAR1A, TNFRSF10B, TFPT, PRPF31, PLA2G2F, AXL, MYRFL
